Organism: Homo sapiens
Source: Harmonizome dataset HPO Gene-Disease Associations
Set type: phenotype
Association: gene-phenotype associations by mapping disease genes to disease phenotypes
Measurement: association by data aggregation

Genes (86):
- ABAT (4-aminobutyrate aminotransferase)
- ACTB (actin beta)
- ALX3 (ALX homeobox 3)
- AMER1 (APC membrane recruitment protein 1)
- AMT (aminomethyltransferase)
- ARX (aristaless related homeobox)
- ASPM (assembly factor for spindle microtubules)
- ASXL1 (ASXL transcriptional regulator 1)
- B3GLCT (beta 3-glucosyltransferase)
- B3GNT1
- BUB1B (BUB1 mitotic checkpoint serine/threonine kinase B)
- C12orf57 (chromosome 12 open reading frame 57)
- CDON (cell adhesion associated, oncogene regulated)
- CPT2 (carnitine palmitoyltransferase 2)
- CREBBP (CREB binding lysine acetyltransferase)
- CRH (corticotropin releasing hormone)
- CRPPA (CDP-L-ribitol pyrophosphorylase A)
- DCX (doublecortin)
- DDX59 (DEAD-box helicase 59)
- DHCR24 (24-dehydrocholesterol reductase)
- DIS3L2 (DIS3 like 3'-5' exoribonuclease 2)
- DPYD (dihydropyrimidine dehydrogenase)
- DYNC2H1 (dynein cytoplasmic 2 heavy chain 1)
- EPG5 (ectopic P-granules 5 autophagy tethering factor)
- ERCC6 (ERCC excision repair 6, chromatin remodeling factor)
- FGFR1 (fibroblast growth factor receptor 1)
- FGFR2 (fibroblast growth factor receptor 2)
- FH (fumarate hydratase)
- FIG4 (FIG4 phosphoinositide 5-phosphatase)
- FKTN (fukutin)
- FLVCR2 (FLVCR choline and putative heme transporter 2)
- GCSH (glycine cleavage system protein H)
- GDF1 (growth differentiation factor 1)
- GLDC (glycine decarboxylase)
- GLI2 (GLI family zinc finger 2)
- GLI3 (GLI family zinc finger 3)
- GPC3 (glypican 3)
- GPSM2 (G protein signaling modulator 2)
- HCCS (holocytochrome c synthase)
- HESX1 (HESX homeobox 1)
- HIBCH (3-hydroxyisobutyryl-CoA hydrolase)
- HYLS1 (HYLS1 centriolar and ciliogenesis associated)
- IGBP1 (immunoglobulin binding protein 1)
- KAT6B (lysine acetyltransferase 6B)
- KIF7 (kinesin family member 7)
- L1CAM (L1 cell adhesion molecule)
- LRP2 (LDL receptor related protein 2)
- MED12 (mediator complex subunit 12)
- MID1 (midline 1)
- MKS1 (MKS transition zone complex subunit 1)
- MLH1 (mutL homolog 1)
- MPLKIP (M-phase specific PLK1 interacting protein)
- MRPS16 (mitochondrial ribosomal protein S16)
- MSH2 (mutS homolog 2)
- MSH6 (mutS homolog 6)
- NDE1 (nudE neurodevelopment protein 1)
- NFIX (nuclear factor I X)
- NSD1 (nuclear receptor binding SET domain protein 1)
- OFD1 (OFD1 centriole and centriolar satellite protein)
- PDHA1 (pyruvate dehydrogenase E1 subunit alpha 1)
- PDHX (pyruvate dehydrogenase complex component X)
- PDYN (prodynorphin)
- PHGDH (phosphoglycerate dehydrogenase)
- PIEZO2 (piezo type mechanosensitive ion channel component 2)
- PMS2 (PMS1 homolog 2, mismatch repair system component)
- POMT1 (protein O-mannosyltransferase 1)
- PORCN (porcupine O-acyltransferase)
- PRRX1 (paired related homeobox 1)
- PTCH1 (patched 1)
- PTDSS1 (phosphatidylserine synthase 1)
- PYCR1 (pyrroline-5-carboxylate reductase 1)
- RAB3GAP1 (RAB3 GTPase activating protein catalytic subunit 1)
- RECQL4 (RecQ like helicase 4)
- RNU4ATAC (RNA, U4atac small nuclear)
- SIX3 (SIX homeobox 3)
- SLC12A6 (solute carrier family 12 member 6)
- SLC25A19 (solute carrier family 25 member 19)
- SOX2 (SRY-box transcription factor 2)
- SPG11 (SPG11 vesicle trafficking associated, spatacsin)
- TUBA1A (tubulin alpha 1a)
- TUBB2B (tubulin beta 2B class IIb)
- TUBB3 (tubulin beta 3 class III)
- VAX1 (ventral anterior homeobox 1)
- ZBTB18 (zinc finger and BTB domain containing 18)
- ZEB2 (zinc finger E-box binding homeobox 2)
- ZSWIM6 (zinc finger SWIM-type containing 6)

Gene set: agenesis of corpus callosum
Absence of the corpus callosum as a result of the failure of the corpus callosum to develop, which can be the result of a failure in any one of the multiple steps of callosal development including cellular proliferation and migration, axonal growth or glial patterning at the midline. (Human Phenotype Ontology, HP_0001274)
Link: http://compbio.charite.de/hpoweb/showterm?id=HP:0001274
